porphyria
Rattus norvegicus, Rat Genome Database disease ontology annotations

An inherited metabolic disorder that involves certain enzymes in the heme bio-synthetic pathway resulting in the overproduction and accumulation of the porphyrins.

Identifier: DOID:13268
Synonyms: disorder of porphyrin and hem metabolism; disorder of porphyrin metabolism; hematoporphyria; porphyrias; porphyrin disorder; porphyrin disorders
Parent terms: is a inherited metabolic disorder
Child terms with annotated genes: cutaneous porphyria (4); acute porphyria (20); ENCEPHALOPATHY, PORPHYRIA-RELATED (1); Hepatic Porphyrias (20); LEUKOENCEPHALOPATHY, PORPHYRIA-RELATED (1)
Evidence codes: IEP expression pattern; ISO sequence orthology

Genes annotated directly (3):
- Alas1 (5'-aminolevulinate synthase 1): IEP PMID:7547054; ISO from CTD PMID:9222176
- Epo (erythropoietin): ISO PMID:17435269
- Urod (uroporphyrinogen decarboxylase): severity, IEP PMID:3596746

Further genes annotated to more specific terms (21):
- Abcb6 (ATP binding cassette subfamily B member 6)
- Abcg2 (ATP binding cassette subfamily G member 2)
- Aco2 (aconitase 2)
- Alad (aminolevulinate dehydratase)
- Alas2 (5'-aminolevulinate synthase 2)
- Areg (amphiregulin)
- Btc (betacellulin)
- Clpx (caseinolytic mitochondrial matrix peptidase chaperone subunit X)
- Cpox (coproporphyrinogen oxidase)
- Cyp1a1 (cytochrome P450, family 1, subfamily a, polypeptide 1)
- Cyp1a2 (cytochrome P450, family 1, subfamily a, polypeptide 2)
- Ereg (epiregulin)
- Fech (ferrochelatase)
- G6pd (glucose-6-phosphate dehydrogenase)
- Gata1 (GATA binding protein 1)
- Gstm1 (glutathione S-transferase mu 1)
- Hfe (homeostatic iron regulator)
- Hmbs (hydroxymethylbilane synthase)
- Ndc1 (NDC1 transmembrane nucleoporin)
- Ppox (protoporphyrinogen oxidase)
- Uros (uroporphyrinogen III synthase)
